increased number of howell-jolly bodies
Mus musculus (genes given as human orthologs), Harmonizome dataset MPO Gene-Phenotype Associations

abnormal presence of basophilic nuclear remnants of condensed DNA (1 to 2 um in diameter) in circulating erythrocytes, typically seen in severe hemolytic anemias or after splenectomy; these inclusions are normally removed by the spleen but will persist in individuals with functional hyposplenia or asplenia (Mammalian Phenotype Ontology, MP_0010178)

Link: http://www.informatics.jax.org/searches/Phat.cgi?id=MP:0010178
Set type: phenotype
Association: gene-phenotype associations from phenotyping studies of knockout mice
Measurement: association by various assays depending on phenotype

Genes (11):
MYB, PPP1R15A, SMAP1, TLX1, E2F4, GATA1, SAMD9L, CBFA2T3, SIN3B, NFE2L2, ASXL1
